MP:0002731 megacolon
Mus musculus, Enrichr library MGI Mammalian Phenotype 2017

Set type: genes associated with a phenotype

Genes (13):
- Anp32b (acidic nuclear phosphoprotein 32 family member B)
- Araf (Araf proto-oncogene, serine/threonine kinase)
- Dact1 (dishevelled-binding antagonist of beta-catenin 1)
- Edn3 (endothelin 3)
- Ednrb (endothelin receptor type B)
- Gdnf (glial cell line derived neurotrophic factor)
- Gnai2 (G protein subunit alpha i2)
- Ihh (Indian hedgehog)
- Kif26a (kinesin family member 26A)
- Sall4 (spalt like transcription factor 4)
- Slc9a3 (solute carrier family 9 (sodium/hydrogen exchanger), member 3)
- Sox10 (SRY (sex determining region Y)-box 10)
- Tmem248 (transmembrane protein 248)
